Wdr61 (SKI8 subunit of superkiller complex)
Mus musculus, ChIP-Atlas target genes

Method: ChIP-seq peaks within 5 kb of the transcription start site, averaged over public experiments; at most 1,000 genes are listed

Genes ranked by mean peak score (984):
Tcstv3 Cldn34d Kpna1 Brox Aida Asmt Oasl1 Il31ra Tmem125 Abhd6 H3c15 H3c14 H2ac19 H2ac18 H4f16 H2aj Or6c213 Polg2 Gm10710 Dchs2 Sspn Ppm1l Psip1 H2bc6 Hdac2
Ndufb1 Cpsf2 Galnt10 Tjp3 Pip5k1c H3c6 Ss18 Ifna13 Atrnl1 H4c14 Gsto2 H4c11 Nmral1 Wwox Ndst2 Nat10 Aadacl2fm1 H1f4 H3c7 H2bc9 Flcn Srxn1 Git2 Ankrd13a H2bc21
H2ac21 H2ac20 Lrpprc Zfp219 Tmem253 Uqcrh Tigd5 Lrrc41 Fam53c Eef1d Phrf1 Fbxo33 Cmc2 Cenpn Septin11 H4c4 Rita1 Ddx54 H3c13 H2bc18 Tst Mpst Poldip3 Frat1 H3c3
H2bc3 Mlst8 Oxr1 Vmn2r102 H2bc4 H2ac6 Cspp1 Cops5 Noct Tex14 Sash1 Raly H3c11 H1f5 Csf2ra Gipc1 Cul2 Ephb2 Uchl3 Atg101 Lmln Pfdn4 H4c3 H1f6 H1f2
Fam227a Cby1 Ropn1l Tmem260 Pkia Frat2 Smc3 Lgals3 H4c2 H4c1 H3c1 H1f1 Ptdss1 Mterf3 Fbxw9 Vim Eci1 Gtf3c6 2310033P09Rik Tcp11l2 Psmg1 Kctd5 Dars1 Hyal2 H3c2
H2ac4 Fam177a2 Fam177a Taf12 Fus Capn15 Ttll7 Slbp Srek1ip1 Cwc27 Bbs10 H4c17 H2bc24 H3c10 H2bc23 H2bc13 H2bc1 H2ac24 H2ac23 H2ac13 H2ac1 Klf7 Aldh4a1 Mia2 Selenow
H2bc14 H4c9 H2bc12 H2ac12 Eed Actg1 Ptcd2 Mrps27 Rpn2 Mroh8 Dapk3 Zc3h10 Rpl41 Drc8 Lmna H2ac25 Cdh12 H2ax Atf4 Cd164 H3f3b Tmem115 Egr1 Bzw1 Wdr36
H2bc22 H2ac22 H4c8 H4c6 H3c8 H2ac10 H1f3 Ly6g6f Abhd16a H3c4 H2bc8 H2bc7 H2ac8 H2ac7 Tmsb10 Npm3 Exosc6 Prdx1 Amn1 Gpx1 Cpsf1 Atg12 Ap3s1 H4c18 Nsfl1c
Scrib Map7d1 Tada3 Arpc4 Calm3 Rbm39 H4c12 H2bc15 H2ac15 Gramd2a Gnb2 Usp48 Rhob Taf15 Prox2 Dlst Cox18 S100a10 Paip2 Ube2m Chmp2a Romo1 Nfs1 Tedc2 Epn1
Dusp1 Actb Rps2 Rpl3l Rnf151 Ndufb10 H2bc11 H2ac11 Eif4a1 Ddx5 Cep95 Rbm22 Isca1 Ccdc97 Kmt2e Impdh2 D8Ertd738e Slc38a2 Zfp869 Psen1 Rad23a Cln8 Ccn1 Rpl26 Znfx1
Nphp4 Kcnab2 Zbtb11 Ftl1 Fos Isy1 Sfi1 Scfd1 Iqch Eif4enif1 Aagab Eef1a1 Asah1 Nadk Immt Usp36 Spag9 Dnajc11 Mapk8ip3 Tmem107 Fam131a Sod2 Snx14 Rhbdd3 Pcyt2
Ewsr1 Anapc5 Pip4k2b Nol7 Nckipsd Id1 Cenpu Tarbp2 Map3k12 Ccn2 Sik1 Usp34 Nfyc BC031181 Arhgef39 Tusc2 Myadm Urgcp Ier2 Bcl6 Ndrg1 Gtf2a2 Sema3g Pum1 Pex39
Abhd10 Mettl25 Med23 Ccdc59 Amotl2 Zbtb37 Txn1 Shroom4 Slc3a2 Npm1 Rpl5 Mnt Amdhd2 Napepld Hsp90aa1 Nucleolin Dhrs13 Dut Ccdc138 Gapdh Gabpb2 Dnajc19 Zfp513 Wdr83os Wdr83
Scly Nanos1 Mri1 Mat2a Man2b1 Kmt2c Ier3 Gng14 Flot1 Dhps Dennd6a Setd5 Rpl3 Trp53rkb Lbh Secisbp2 Atp5f1e Taco1 Rpl34-ps1 Rpl34 Kat7 Ipo13 Slc33a1 Lyrm2 Ifrd1
Cct2 Zfp963 Vps13d Ubc Ubb Setdb2 Pdcd2 Oga Nek9 Gm45935 Cab39l Agk Tnpo2 Sp1 Sft2d3 Usp14 Rpsa Hspa8 Aurkaip1 Pygo2 Trim41 Puf60 Maco1 Hap1 Yipf2
Timm29 Hnrnph1 Klhdc4 Matr3 Pomt1 Nup214 Hnrnpf Cops3 Cdca7l Insig1 Impact Ap5z1 Ankfy1 Vmp1 Trrap Tatdn3 Stx16 Ptrh2 Pafah2 Nsl1 Duxf4 Gm13290 Gm13289 Gm13285 Tekt2
Hexim2 Arl4a Arl2bp Agbl3 Adprs Setd6 Rab11b Tmem230 Slc35e2 Nsd3 Mtfr2 Mrpl39 Lrif1 Letm2 Heatr3 Gm12500 Ampd2 Abcb6 Tymp Srsf7 Sco2 Rnasek Pdlim7 Lpcat4 Fosb
Ddx55 Cox14 Coq3 Agbl5 Bacc1 Tbc1d7 Jun Inava Cdiptos Cdipt Vps33a Mtres1 Mcm6 Get1 Sumf2 Stag1 Psmg3 Pcnt Nudcd3 Mrps31 Ccdc57 Rpl27 Kdg4 Dynll1 Calm1
Tagln2 Stam2 Nup54 Fbxo22 Cpt1b Chkb Rpl8 Ppp2r5c Commd5 Sf3a3 Rgl2 Paxip1 Lrrc20 Fkbp3 Fancm Zzz3 Rps6 Rpl24 Gorasp2 Zfp668 Zfp646 Ift56 Slc25a10 Rps7 Diaph1
Ankar Srp19 Rps8 Rpl27a Pam16 Fgf18 Chrac1 Cdk12 Zfp113 Snrpd3 Gucd1 Fn1 Anapc10 Abce1 Txnrd1 Mthfd2 Mcoln1 Ldha Kti12 Guk1 C87436 Vti1b Ufsp1 Trmo Tmx4
Hnrnpa1 Esd E4f1 Cbx5 Spata31e2 Dot1l Cebpd Brd3os Aff4 Usp19 Them6 Myoz1 Exoc2 Cse1l Azin1 Ttc32 Ppia Pdlim5 Cdh24 Tuba1b Timm13 Odf2 Nr4a2 Nabp1 Klf11
Kansl2 Jpt1 Id2 BC029722 Aars2 Uspl1 Nol8 Mpdu1 Cenpp 1110038F14Rik Septin1 Rsad1 Pofut2 Nuak1 Nop2 Mylpf Fam149b Ecd Ddx39b Ddx18 Zfp622 Zcchc9 Supv3l1 Spata17 Ppil3
Nif3l1 Mrpl1 Lsg1 Ifi35 Gpatch2 Dcaf10 Ccdc91 Ap1g1 Zfp637 Thoc2l Tepsin Rbm48 Pex1 Ndufaf8 Jund Iqcn Chka Ccdc88a Wasf1 Ulk2 Thumpd3 Sco1 Rpl23 Rnf187 Polg
Jpt2 Eno1 Cited2 Cdc40 Adprm Sap130 Rrp7a Polr3e Mtf2 Fancl Rrp1 Mien1 Hdhd2 Esco1 Dstn Dnajb1 Dnaja2 Cox20 Ankrd37 Trdmt1 Rack1 Mrpl12 Fyco1 Fbxl14 Edc4
Asxl2 Uhrf1 Tubb4b Syn2 Rps3a1 Rpl21 Fth1 Fam174c Dync1h1 Dnajb12 Cirbp BC005537 Arrdc5 Tasp1 Rnf7 Plec Herpud1 Gabpb1 Ddx46 Vps52 Tmf1 Rps18 Nab2 Elp1 B3galt4
Abtb2 Abitram Zfp335 Sac3d1 Rpl6 Pop5 Nup85 Insr Akirin2 1700020L24Rik Tyw5 Trir Pex11b Maip1 Luc7l Iqce Get3 Eif4b Eef2 Brat1 Bola1 Ube2j2 Tmed10 Sphk2 Six5
Rpl18 Pex3 Pdik1l Klhl24 Fbxl19 Sack1e Eif3a Adat2 Trmt112 Sgf29 Prepl Prdx5 Ppp1r10 Pkn3 Phf12 Pemt Pdk4 Mrps18b Junb Id3 Dph6 Dffb Cep104 Camkmt Caap1
AW209491 Avl9 Anxa1 Yipf3 Tuba1a Trap1 Spop Repin1 Rdh14 Polr1c Gpn2 Gm5111 Gm13283 Drg1 Atad2b Tusc3 Tnfrsf12a Thoc6 Sirt7 Sh3glb1 Selenos Rprd2 Rpl10a Mrpl21 Ighmbp2
Hcfc1r1 Cldn6 Vcp Tprkb Tcte3 Snapc5 Skp1 Seh1l Rnf14 Ppp4r3b Nat8f1 Mtdh Krr1 Kmt2d Klf2 Hrc Dynlt2a2 Ermardl1 Dynlt2a3 Elob Ddx39a Uros Thnsl1 Snrpe Nfe2l2
Ndufs8 Mmaa Man2c1 Madd Gprc5a Enkur Ctnna3 Cnot6l Bccip Zfp661 Slc5a5 Rpl18a Rabl6 Msh6 Mrps5 Fam227b Dtwd1 Bclaf1 Atp5mc2 Aspm 2510002D24Rik Supt16 Sdccag8 Igfbp7 Dscc1
Cep170 Ube2g2 Tmem116 Ssbp1 Septin2 Hemk2 N4bp1 Inpp5k Hdlbp Fubp1 Erp29 Eif3b Dnajb4 Cdca7 Ccnb2 Sh3bp4 Rps10 Plxdc1 Phf20 Dgat2 Trmt10a Rrm2b Psmd12 Mylk3 Mttp
Itfg2 Irf1 Dbndd2 Crls1 Ciz1 Ccdc124 Bbc3 Atp6v0e Ywhae Tut7 Tatdn1 Rpl12 Psmd3 Ndufb9 Ep400 Yju2b Ahnak Pxdn Pcbd2 Ndufs7 C1qbp Wdr70 Traf7 Rab26 Hjurp
Golga1 Arhgap23 A730008H23Rik Tmco1 Slc25a11 Rnf167 Phkb Kansl1 Itfg1 Clcn3 Acta1 Aaas Zfp143 Wbp4 Trnau1ap Snrpb Nras Mrpl20 Hlcs Gdf15 Espl1 Elf1 Atad2 Ermardl2 Selenot
Rsph3a Kdsr Colgalt1 Cnot11 Sharpin Nrbf2 Mt2 Mier1 Maf1 Ints14 Gnpnat1 Wdr97 Fra10ac1 Fbxo30 Dusp5 Cmtm3 Ccdc62 Usp21 Tiam2 Spag6 Pnpla6 Pcid2 Ndel1 Myg1 Ints6
Cul4a Bbs2 Apold1 Runx1 Rpl10 Nsmf Nme2 Dpp9 Coq9 Ciapin1 Tac4 Snrnp200 Scrt1 Pisd Hspa5 Elmod2 Ddit4 Brd4 1810024B03Rik Sqstm1 Spata18 Sgcb Rpl9 Pold1 Mrpl30
Mitd1 Lias Comtd1 A430057M04Rik Taf1d Shq1 Mbd6 Idh3b Hnrnpm Ddit3 Arrdc3 Bkgd Tuba1c Ppm1a Phtf1 Nap1l4 Naca Gpaa1 Exosc4 Asb5 Ankle2 Zkscan6 Spns1 Nufip1 Hivep2
Gpalpp1 Ctnnal1 Alg1 Washc4 Morf4l1 Haspin Ddx23 Cdk11b Ska3 Rpp21 Pts Mrpl57 Mrpl44 Btbd9 Slc6a6 Rptor Nol12 Lnpk Lgals1 Iqgap1 Api5 Snrpd1 Slc35a5 Hspb1 BC004004
Atg3 Zcwpw2 Lrp6 Gpi1 Azi2 Vdac1 Sparc Pim1 Pcna Mrm3 Lancl2 Glod4 Cc2d1a Bmper Brme1 Nudc Sytl3 Rbks Msh4 Kif21a Dynlt1f Dynlt1c Xtbd1 Brf1 Babam2
Palb2 Mrpl24 Knl1 Galk2 Dctn5 Cops2 Coil Rsrp1 Pigl Ncor1 Polr3b Ndufa12 Lonp2 Gps2 Cherp Cdk5rap1 Tfrc Sra1 Golim4 Dnajb2 A630095N17Rik Alkbh3 Irak1bp1 Eif2ak3 Sync
Anxa2 Psma6 Kdm5a Gadd45g Rpl22 Dus1l Mnd1 Elk4 Map2k2
